Relations of Homo sapiens A4GNT in curated interaction databases, through Pathway Commons

A4GNT interacts with ABHD14A (IntAct/BioGRID) [PMID 28514442, 33961781]; ARF5 (IntAct/BioGRID) [PMID 26186194, 28514442, 33961781]; ATP6AP2 (BioGRID) [PMID 33961781]; BLK (BioGRID) [PMID 26186194, 33961781]; CANX (BioGRID) [PMID 33961781]; CHID1 (BioGRID) [PMID 33961781]; CILK1 (IntAct/BioGRID) [PMID 26186194, 28514442, 33961781]; CLGN (BioGRID) [PMID 33961781]; COMMD3 (BioGRID) [PMID 26186194]; DHRS7B (BioGRID) [PMID 33961781]; DIPK1A (IntAct/BioGRID) [PMID 26186194, 28514442, 33961781]; ECPAS (BioGRID) [PMID 33961781]; F3 (BioGRID) [PMID 33961781]; FAM3C (IntAct/BioGRID) [PMID 26186194, 28514442, 33961781]; FANK1 (IntAct/BioGRID) [PMID 26186194, 28514442, 33961781]; FASTKD5 (BioGRID) [PMID 33961781]; GLB1L2 (BioGRID) [PMID 26186194]; GP1BB (BioGRID) [PMID 26186194]; GPX8 (BioGRID) [PMID 33961781]; HLA-C (BioGRID) [PMID 33961781]; HOXD13 (BioGRID) [PMID 26186194]; ICAM1 (BioGRID) [PMID 33961781]; IMPA2 (IntAct/BioGRID) [PMID 26186194, 28514442]; ITFG1 (BioGRID) [PMID 33961781]; JMJD8 (IntAct/BioGRID) [PMID 26186194, 28514442, 33961781].
A4GNT interacts with LMAN2L (BioGRID) [PMID 33961781]; LMF1 (BioGRID) [PMID 33961781]; LMF2 (BioGRID) [PMID 26186194]; MR1 (BioGRID) [PMID 33961781]; PACC1 (BioGRID) [PMID 26186194]; PDXDC1 (BioGRID) [PMID 26186194, 33961781]; PIGT (BioGRID) [PMID 33961781]; POMGNT1 (BioGRID) [PMID 33961781]; POMK (BioGRID) [PMID 33961781]; POMT1 (BioGRID) [PMID 26186194]; PON2 (BioGRID) [PMID 33961781]; POTEF (IntAct/BioGRID) [PMID 26186194, 28514442, 33961781]; PRSS48 (BioGRID) [PMID 33961781]; PRXL2A (IntAct/BioGRID) [PMID 26186194, 28514442, 33961781]; RNF167 (IntAct/BioGRID) [PMID 26186194, 28514442, 33961781]; SLC25A21 (BioGRID) [PMID 33961781]; SLC25A4 (BioGRID) [PMID 33961781]; SPG7 (BioGRID) [PMID 33961781]; SQOR (BioGRID) [PMID 33961781]; TMCO1 (BioGRID) [PMID 33961781]; TMEM59 (BioGRID) [PMID 33961781]; TMEM59L (BioGRID) [PMID 33961781]; TNFAIP2 (BioGRID) [PMID 33961781]; TUBA1A (BioGRID) [PMID 33961781].